# L-xylulose reductase (NADPH) activity

Organism: Gallus gallus
Source: Gene Ontology annotations
Aspect: molecular function
Evidence codes: IBA biological aspect of ancestor; IEA electronic annotation

Catalysis of the reaction: NADP+ + xylitol = L-xylulose + H+ + NADPH.

Genes annotated directly (1):
- DCXR (dicarbonyl and L-xylulose reductase): enables, IBA; IEA

Identifier: GO:0050038
Parent terms: is a oxidoreductase activity, acting on the CH-OH group of donors, NAD or NADP as acceptor
